pyrogallol CTD 00006673
Homo sapiens, Enrichr library DSigDB

Set type: genes related to a drug: targets, kinase assay hits, perturbation signatures and literature links
Resource: http://tanlab.ucdenver.edu/DSigDB/DSigDBv1.0/

Genes (30):
AHR ALB ALDH1A1 ALOX15 APEX1 APOBEC3A APP CASP3 CASP8 CAT CBFB COMT CXCL8 CYCS EHMT2 ESR1 GFER GSTO1 HPGD HSD17B10 MCL1 NFE2L2 PLA2G7 POLK RECQL
RUNX1 SNCA TDP1 TP53 VDR
